# mmu-miR-3079-5p

Organism: Mus musculus
Source: Enrichr library miRTarBase 2017
Set type: experimentally supported targets of a microRNA
Resource: http://mirtarbase.mbc.nctu.edu.tw/

Genes (11):
Pigyl Zfp830 Ptk6 Fadd Rhod Ppp4r2 Exoc8 Ddhd2 Vcan Opcml Trmt10a
